spermatocyte meiosis variant
Caenorhabditis elegans, WormBase phenotype annotations

Animals exhibit variations in the meiotic divisions undergone by the primary and secondary spermatocytes to produce haploid spermatids (non-motile sperm) compared to control.

Identifier: WBPhenotype:0000981
Synonyms: spermatocyte division variant
Parent terms: is a spermatogenesis variant; is a germ cell physiology variant

Genes whose perturbation gives this phenotype (10):
- spe-26 (Spermatocyte protein spe-26): (allele) WBPaper00002181
- R10H10.3 (CUB domain-containing protein): (allele) WBPaper00002181
- vps-33.2 (Vacuolar protein sorting-associated protein 33B): (RNAi) WBPaper00032464
- nhr-23 (Nuclear hormone receptor family member nhr-23): (allele) WBPaper00060545
- sos-1 (Son of sevenless homolog): (RNAi) WBPaper00004213
- rrf-3 (RNA-directed RNA polymerase): (allele) WBPaper00035246
- spe-44 (Transcription regulator spe-44): (allele) WBPaper00041071
- cpb-1 (Cytoplasmic polyadenylation element-binding protein 1): (RNAi) WBPaper00004396
- spe-4 (Presenilin spe-4): (allele) WBPaper00001075
- spe-5 (V-type proton ATPase subunit B 2): (allele) WBPaper00001075
